# Endothelins (EDN)

Organism: Homo sapiens
Source: HGNC gene groups

References: PMID:19174480.

Members (3):
- EDN1 (endothelin 1)
- EDN2 (endothelin 2)
- EDN3 (endothelin 3)

Identifier: HGNC group 1908
Parent terms: subgroup of Neuropeptides
